# low-density lipoprotein particle (GO:0034362)

Organism: Rattus norvegicus
Source: miEAA, GO Annotations indirect mature

microRNAs (1):
rno-miR-30a-5p
